Dsc E3 ubiquitin ligase complex
Nakaseomyces glabratus CBS 138, Gene Ontology annotations

An E3 ubiquitin ligase complex localized to the ER and Golgi membrane. In fission yeast comprises Dsc1, 2, 3 and 4. Involved in the processes of fission yeast sre1 (human SREBP) transcriptional activator proteolytic cleavage, the multivesicular body (MVB) pathway, and a post-endoplasmic reticulum pathway for protein catabolism.

Identifier: GO:0044695
Parent terms: is a ubiquitin ligase complex; is a membrane protein complex; part of organelle membrane
Aspect: cellular component
Evidence codes: IEA electronic annotation

Genes annotated directly (1):
- CAGL0K01199g: part of, IEA
